Organism: Homo sapiens
Source: Enrichr library Rummagene kinases
Set type: gene sets mined from supplementary tables of open-access papers
Resource: https://rummagene.com/

Genes (831):
AARD, ABCA1, ABCA4, ABCG1, ABHD2, ABO, ACE2, ACTBL2, ADAMTS15, ADAMTS16, ADAMTS9, ADAT2, ADCY5, ADD2, ADGRA2, ADGRF4, ADPRH, ADRA1D, AEN, AFAP1L2, AGO4, AGRN, AHNAK, AKAP12, AKR1C1,
AKR1C2, AKR1C3, AKR1C4, ALDH1A2, ALOX5, ALPG, ALPI, ALPK3, ALPP, AMOT, AMOTL1, ANGPTL4, ANKRD61, AOC1, ARHGAP32, ARHGEF12, ARHGEF2, ARHGEF28, ARHGEF37, ARL4A, ASXL2, ATAD3A, ATAD3B, ATAD3C, ATL1,
ATP1A3, ATP2B4, ATP5F1E, ATP5F1EP2, ATP5MC1, ATP5ME, ATP5MF, ATP5MG, ATP5MGL, ATP5MJ, ATP5MK, ATP5PF, ATP5PO, ATP6V1B1, ATP9A, ATP9B, B3GALT5, BATF3, BCAS1, BCL6, BCOR, BDH1, BDKRB2, BDNF, BHLHE41,
BIRC6, BMAL2, BMF, BMP3, BMPR2, BORCS8, BPIFB1, BRI3BP, C2CD4A, CA12, CA8, CALCOCO1, CAMP, CAPN5, CAPN9, CAPNS2, CASP14, CAST, CBR3, CBX3, CCDC33, CCDC59, CCN2, CCNG2, CD109,
CD22, CD274, CD302, CD38, CD55, CDA, CDH5, CDKL5, CDKN2A, CDKN2B, CDKN3, CDYL2, CEACAM1, CEACAM21, CEACAM5, CEACAM6, CEACAM7, CEL, CELSR2, CENPW, CENPX, CEP68, CES3, CES4A, CFH,
CGNL1, CHODL, CHRD, CHST3, CISD2, CKLF, CKS1B, CKS2, CLDND2, CMPK2, CMSS1, COA4, COBL, COL12A1, COL17A1, COLEC12, COPS3, COPS9, COQ3, COX14, COX5B, COX6C, COX7A2, COX7A2P2, COX7B,
COX7C, CPB1, CPD, CPPED1, CRACR2A, CREB3L1, CRIM1, CRISP3, CRISPLD2, CSF2RA, CSTA, CTTNBP2NL, CUL7, CXCR6, CXXC4, CYCS, CYP26A1, CYSLTR1, DAB2, DAG1, DAPK1, DAPK2, DAPP1, DCLK2, DCTPP1,
DCUN1D5, DDT, DDTL, DDX39A, DDX60, DEFB1, DHRS9, DIO2, DISP2, DMAC1, DMBT1, DNAH14, DNAH2, DNAJC19, DNAJC22, DNAJC4, DOCK11, DOCK8, DPF1, DPH7, DSC2, DSP, DTYMK, DUSP6, DYNC1H1,
DYNLT2B, ECE2, EDARADD, EDIL3, EEF1B2, EEF1E1, EEIG1, EGR1, EIF1AX, EIF1AY, EIF5A, EIF5AL1, ELF3, ELFN2, ELMO3, ELP5, EMC9, EMP1, ENTPD3, EOMES, EP300, ERH, ERP27, ETV1, ETV5,
EVPL, EXOC6B, EXOSC2, EXOSC8, F8, FAM110B, FAM216A, FAM227A, FAM229B, FAR2, FARSB, FBLN2, FBXL8, FBXO32, FCGBP, FGB, FKBP11, FKBP4, FLNB, FMN1, FN1, FN3K, FNBP1, FNIP2, FOSL1,
FOSL2, FOXO4, FOXQ1, FRMD3, FSTL4, FURIN, GAB2, GAB4, GABRA1, GALC, GALNT12, GASK1A, GATA2, GEMIN2, GEMIN7, GFI1, GGACT, GINS2, GLB1L2, GLUL, GNAL, GPM6B, GPR153, GPR3, GPRC5A,
GREB1L, GRIK3, GRK5, GRN, GSDMA, GSTM3, GSTO1, GTF2H5, GTF3A, H2AC20, H2AZ1, HACD1, HAP1, HDAC9, HECW2, HEG1, HELZ2, HERC1, HID1, HINT1, HIVEP2, HK2, HLX, HMBS, HMCN2,
HMGN3, HOXA10, HOXC8, HPGD, HPRT1, HS3ST3B1, HSCB, HSH2D, HSPB8, HSPE1, HTR3A, IDO1, IFIT2, IGF1R, IGFBP2, IGFBP3, IGIP, IKZF3, IL17RD, IL1RN, IL22RA2, IMMP1L, IPO4, IRAG2, ISOC2,
ITGAE, ITGB2, ITGB4, ITIH6, IVL, JAK1, KCNJ15, KCNN1, KCNN2, KDM5B, KDM6B, KDM7A, KDR, KHDC4, KIAA0319, KIAA0513, KIF13B, KIF3C, KISS1, KLF13, KLF4, KLF5, KLHL24, KLHL30, KLHL38,
KLK6, KPNA7, KRT13, KRT4, KRT6A, KRT6B, KRT6C, KRT80, L1CAM, LAMA3, LANCL3, LBH, LBP, LDLRAD4, LGALS9, LGALS9B, LGALS9C, LHFPL2, LPAR1, LPAR6, LRATD1, LRBA, LRP1, LRP2, LRR1,
LRRC61, LRRC69, LRRIQ1, LSM10, LSM2, LSM3, LSM5, LSM6, LTB4R, LTBP1, LUC7L, LURAP1L, LYRM4, LYRM7, MACF1, MAD2L1, MAF, MAGOHB, MALSU1, MAML2, MAPK12, MATCAP1, MCOLN2, MCTP1, MCTS1,
MEGF6, METTL1, METTL26, METTL8, MEX3B, MFSD2A, MGAM, MGAM2, MIEN1, MIX23, MKKS, MMP7, MND1, MPHOSPH6, MROH6, MRPL1, MRPL13, MRPL14, MRPL16, MRPL21, MRPL36, MRPL46, MRPL51, MRPL54, MRPS12,
MRPS23, MRTO4, MSMO1, MT1X, MT2A, MTARC2, MTHFD2L, MTLN, MTUS1, MUC16, MUC20, MUC4, MXRA7, MYH14, MYO1D, MYO1E, MYO5B, NATD1, NAV3, NBEA, NCBP2AS2, NCKAP5, NDRG1, NDUFA1, NDUFA2,
NDUFA9, NDUFAB1, NDUFAF2, NDUFAF4, NDUFAF5, NDUFB1, NDUFB2, NDUFB9, NDUFS3, NDUFS5, NEBL, NEDD8, NEURL3, NIBAN1, NOCT, NOP16, NOP56, NOPCHAP1, NOS3, NOTCH3, NPAS2, NQO1, NR2F1, NR5A2, NRP2,
NT5E, NTAQ1, NTF4, NUP37, NXT1, NYNRIN, OASL, OBSL1, ODC1, OLFM2, OLFML2A, OTUD1, OXTR, PADI1, PAK1IP1, PAM16, PARP14, PATJ, PBX1, PCDHGB5, PCNA, PDCD1LG2, PDCD5, PDE5A, PDLIM3,
PFDN4, PFDN5, PGC, PHLPP1, PHPT1, PIF1, PIGR, PIK3IP1, PILRB, PIP, PIP5KL1, PKD1L2, PKHD1, PLA2G12A, PLAT, PLCD1, PLCE1, PLD1, PLEK2, PLEKHB1, PLEKHG1, PLEKHM3, PNISR, PNPLA7, PNRC1,
POLD2, POLR1H, POLR2G, POLR2L, POLR3G, POLR3K, POP5, POP7, POU2AF1, PPIL1, PPL, PPM1L, PPP2R3A, PRDX4, PRMT1, PRR15L, PRR3, PSCA, PSG1, PSG3, PSG4, PSG6, PSG7, PSG8, PSG9,
PSMA3, PSMG3, PSMG4, PTCH1, PTGIS, PTPN21, PTPRB, PTPRE, PTPRH, PTPRM, PTPRR, PTS, PTTG1, PTTG2, PTTG3P, QPCTL, RAB11FIP1, RAB11FIP5, RAB27B, RABGGTB, RAD51AP1, RALGPS1, RAN, RANBP1, RAPGEF3,
RASD1, RASGEF1A, RASGRP3, RASSF2, RBIS, RBM3, RBX1, RCL1, RDH10, REEP1, RELN, RET, RETSAT, RFTN1, RGCC, RGL1, RGS20, RHOU, RIDA, RIGI, RMND5A, RND1, RNF152, RNF213, RNF223,
RNF39, ROMO1, RORC, RPA3, RPF2, RPL22L1, RPL24, RPL26, RPL26L1, RPL27, RPL32, RPL34, RPL35A, RPL37, RPL37A, RPL37AP8, RPL39, RPL9, RPS10, RPS12, RPS13, RPS14, RPS15A, RPS16, RPS17,
RPS18, RPS20, RPS21, RPS23, RPS26, RPS26P11, RPS27A, RPS29, RPS3, RPS3A, RPS5, RPS6, RPS6KA2, RSAD2, RUSC2, S100A3, S100A7, S100A7A, S100A7P3, S100A9, SAMD11, SAMD12, SAMD13, SAMD4A, SAMD5,
SBK1, SCEL, SCGB2A1, SCGB2A2, SDCBP2, SEC61G, SEMA3A, SEMA6C, SEMA7A, SERPINA5, SERPINB2, SERPINE1, SERPING1, SF3B5, SGSM1, SH2B2, SHROOM4, SKOR2, SLAMF7, SLC12A6, SLC15A2, SLC16A7, SLC22A4, SLC27A5, SLC28A1,
SLC28A3, SLC47A1, SLC47A2, SLC48A1, SLC5A1, SLC6A17, SLC8A1, SLFN11, SLFN13, SLFN5, SLIRP, SLITRK6, SMAD3, SMAD9, SMOC2, SMPD3, SMURF1, SNRNP25, SNRPA1, SNRPD1, SNRPD2, SNRPE, SNRPF, SNRPG, SNRPGP15,
SNX29, SNX29P2, SNX30, SNX33, SORT1, SOX11, SOX18, SP6, SPNS2, SPOCK1, SPTAN1, SPTB, SRP19, SRPRB, SS18L2, ST6GALNAC1, ST6GALNAC5, STAC, STON1, STON1-GTF2A1L, STRA6, SUB1, SULT1A1, SULT1A2, SULT1A3,
SULT1A4, SUSD2, SVIL, SYBU, SYNE1, SYNE2, SYNPO, SYT16, SYTL5, TAF1D, TANC2, TAOK1, TCAP, TCHHL1, TCP11L2, TDG, TFAP2B, TFPI, TGFBI, TGM2, THEMIS2, THOC7, THSD4, TIMM10, TIMM17A,
TIMM8A, TIMM8B, TIMM9, TIMP2, TIPIN, TJP3, TMA7, TMA7B, TMEM141, TMEM177, TMEM223, TMEM229B, TMEM258, TMPRSS2, TMPRSS3, TMPRSS4, TNFAIP2, TNFRSF11A, TNIK, TNKS, TNNI2, TNXA, TNXB, TOMM22, TP53INP2,
TP73, TPPP, TPRG1, TRANK1, TRIM2, TRIM31, TRMT10C, TRMU, TSPAN8, TTC9, TUBB3, TUBE1, TUSC1, TXNDC17, TXNIP, UBE2H, UBE2S, UBE2T, UBL5, UBR4, UPK2, UQCC2, UQCC5, UQCC6, UQCR10,
UQCRH, UQCRHL, UQCRQ, USF3, VANGL2, VCPKMT, VPS13C, VPS29, VSTM2L, VTCN1, VWA7, XDH, XRCC3, XTBD1, XYLT1, YPEL2, ZBED6, ZCCHC2, ZFYVE1, ZNF185, ZNF239, ZNF462, ZNF486, ZNF506, ZNF648,
ZNF679, ZNF692, ZNF722, ZNF735, ZNFX1, ZRANB2

Gene set: PMC10353540-Table 1.xlsx-HCC1954 ATR Vs HCC1954 AT-ID ATR
Study: PMC10353540
